Gene set: Pyridostigmine Bromide
Species: Homo sapiens
Database: Harmonizome dataset CTD Gene-Chemical Interactions
Link: http://ctdbase.org/detail.go?type=chem&acc=D011729
Set type: chemical
Association: gene-chemical associations by manual literature curation
Measurement: association by literature curation

Genes (8):
- BCHE (butyrylcholinesterase)
- ACHE (acetylcholinesterase (Yt blood group))
- TP53 (tumor protein p53)
- CHRM2 (cholinergic receptor muscarinic 2)
- SCN11A (sodium voltage-gated channel alpha subunit 11)
- BAX (BCL2 associated X, apoptosis regulator)
- CHAT (choline O-acetyltransferase)
- ALB (albumin)
